PERGOLIDE MESYLATE
Homo sapiens, DSigDB

Evidence: text mining of abstracts

Genes named with it (1):
- DDR2 (discoidin domain receptor tyrosine kinase 2): PMID 24098546, 23130601, 23972547, 24227476, 22021174
